intermediate filament binding (GO:0019215)
Homo sapiens, miEAA, GO Annotations indirect mature

microRNAs (104):
hsa-miR-4643, hsa-miR-3939, hsa-miR-124-3p, hsa-miR-4328, hsa-miR-320b, hsa-miR-548aa, hsa-miR-4690-5p, hsa-miR-548t-3p, hsa-miR-125b-5p, hsa-miR-224-3p, hsa-miR-371b-3p, hsa-miR-193b-3p, hsa-miR-19b-1-5p, hsa-miR-4475, hsa-miR-4429, hsa-miR-6892-3p, hsa-miR-3973, hsa-miR-4653-5p, hsa-miR-148b-3p, hsa-miR-1271-5p, hsa-miR-6741-5p, hsa-miR-548z, hsa-miR-5696, hsa-miR-371b-5p, hsa-miR-8485,
hsa-miR-371a-3p, hsa-miR-5579-5p, hsa-miR-3646, hsa-miR-4639-5p, hsa-miR-483-3p, hsa-miR-6853-3p, hsa-miR-377-3p, hsa-miR-342-3p, hsa-miR-331-3p, hsa-miR-372-5p, hsa-miR-548ap-3p, hsa-miR-203a-3p, hsa-miR-34c-3p, hsa-miR-222-3p, hsa-miR-3613-3p, hsa-miR-5589-3p, hsa-miR-4635, hsa-miR-320d, hsa-miR-6080, hsa-miR-4749-3p, hsa-miR-34b-3p, hsa-miR-215-5p, hsa-miR-519e-3p, hsa-miR-664b-3p, hsa-miR-6780a-3p,
hsa-miR-5000-5p, hsa-miR-192-5p, hsa-miR-155-5p, hsa-miR-4303, hsa-miR-488-3p, hsa-miR-182-5p, hsa-miR-96-5p, hsa-miR-616-5p, hsa-miR-593-5p, hsa-miR-7150, hsa-miR-6751-3p, hsa-miR-33b-3p, hsa-miR-6892-5p, hsa-miR-2467-3p, hsa-miR-3919, hsa-miR-373-5p, hsa-miR-520h, hsa-miR-186-5p, hsa-miR-4797-3p, hsa-miR-1199-5p, hsa-miR-19b-2-5p, hsa-miR-6512-5p, hsa-miR-548h-3p, hsa-miR-371a-5p, hsa-miR-548d-3p,
hsa-miR-18a-5p, hsa-miR-6736-3p, hsa-miR-1183, hsa-miR-4650-5p, hsa-miR-432-5p, hsa-miR-548bb-3p, hsa-miR-7706, hsa-miR-4264, hsa-miR-320c, hsa-miR-3662, hsa-miR-605-3p, hsa-miR-885-5p, hsa-miR-744-5p, hsa-miR-548ac, hsa-miR-4468, hsa-miR-522-3p, hsa-miR-520g-3p, hsa-miR-767-5p, hsa-miR-3678-3p, hsa-miR-34a-5p, hsa-miR-320a-3p, hsa-miR-4705, hsa-miR-487b-5p, hsa-miR-18b-5p, hsa-miR-515-3p,
hsa-miR-4735-3p, hsa-miR-19a-5p, hsa-miR-579-3p, hsa-miR-3921
